# GOMF_DIACYLGLYCEROL_LIPASE_ACTIVITY

Organism: Mus musculus
Source: MSigDB 2026.2.Mm, GO molecular function

diacylglycerol lipase activity

Members (12):
- Lipc (lipase C, hepatic type)
- Ddhd2 (DDHD domain containing 2)
- Lipe (lipase E, hormone sensitive type)
- Dagla (diacylglycerol lipase, alpha)
- Daglb (diacylglycerol lipase, beta)
- Aadac (arylacetamide deacetylase)
- Lipa (lipase A, lysosomal acid type)
- Abhd2 (abhydrolase domain containing 2)
- Plb1 (phospholipase B1)
- Abhd11 (abhydrolase domain containing 11)
- Pnliprp2 (pancreatic lipase-related protein 2)
- Pnlip (pancreatic lipase)

Exact source: GO:0120516
